RREB1 (ras responsive element binding protein 1)
Homo sapiens, ChEA3, ARCHS4 co-expression library

Content: the 300 genes whose expression follows the factor's most closely across public RNA-seq samples

Co-expressed genes (300):
SULT1A1, ZNF66, KMT2D, CDKL1, PCNX2, ADRB1, SMG1, PPARA, AFF1, TRIM56, SUZ12P1, RPS2P45, MED13L, LRRC37A, RPS3AP46, ALG14, ZNF414, GPR35, CDK12, ZSWIM1, CFLAR, SMG1P1, HMGN1P14, EP300, ZBTB20,
UBR4, SPN, SFT2D2, SFI1, FOXK1, TNRC18, MTHFD2P1, TRIM72, MECOM, CDC42SE1, SRCAP, DCUN1D3, CACNA1A, SMG1P3, KMT2C, MLXIP, SZT2, PGBD4, FOSL2, SYNE3, PKNOX2, RBM47, SCUBE1, KDM2A, MAVS,
AKAP13, PCDHB1, TRIM38, TRIM41, SULT1B1, CCDC125, EMX2, ARID1B, KLLN, HLA-DQA1, ACOT11, FRK, MPV17L, LIMD1, UTRN, RNASEH2B, COXFA4, ETV6, MARVELD2, DNM2, NPM1P14, UCHL1, H6PD, VPS13D, YWHAQ,
SRRM2, NFAT5, NUFIP2, KIAA1328, PHC3, POLR2J3, GOLGA8N, ZC3H4, ATP9B, RTL8C, PDGFA, LPP, B4GALNT2, SH3BP2, ENOSF1, IRF2BP2, SP1, EPPK1, SYT11, ACOT7, BIRC6, CIITA, TRPM4, TET3, SMCR8,
PGPEP1, JPT1, DDI2, SUMO2, RTN3, ATXN3, CPT1A, GDI1, MYO3B, PGAM1, MYO15B, SSH1, EMP2, DYNLL1, AHNAK, CYP3A5, LRBA, BMP2K, DOCK8, APBB1, REL, BLOC1S6, PPM1N, ATXN7, NDUFS5,
PFN2, RASEF, MGA, HNRNPA1P54, ZNF652, WDPCP, MYO18A, PPIAL4G, RUNX1, SCRN1, ENO2, SCAND2P, TMEM212, PEBP1, VPS13B, KIF3C, FUT4, MARCKSL1, DAW1, RNF169, CLIP3, POLR1A, TPI1, RPGRIP1, MAP2,
SEC16A, GPR85, MDM4, ZZEF1, ARID1A, AHR, ARL3, AFMID, HLA-V, PPP2R1A, ATP8B4, TTC7A, BEX3, B4GAT1, ANKLE2, TUBB2B, CHD2, WASH5P, NDRG4, SV2A, RALGAPA2, ELK4, RPAP2, SACK1F, PLEKHM1P1,
PIEZO1, PARK7, SEPTIN3, RAB11FIP1, CREB3L2, SRSF4, RILPL2, HIPK1, HOOK3, SMARCA2, MYO9B, DOCK2, TLCD2, TUBA1A, PNMA1, ZNF562, LENG8, PDE11A, LRRFIP1, TUBB, FAM131B, UBTFL9, BCDIN3D, VRK3, CACNG7,
SAMD12, POU2F3, ACSF3, TUBA1B, ESYT2, NGRN, HNF4A, DENND3, KIAA1671, LPIN3, FEZ1, UGGT1, TRPM7, ZNF688, CREBBP, RAN, CLIP1, NFIC, NEDD4, SPEN, HELB, MEF2D, MYB, HIVEP1, TMEM45A,
CYSLTR1, CRMP1, TET2, CEBPA, TAF1, TUBB2A, TFAP4, CLN5, TMEM59L, ZNF609, PEAK1, MORC4, USF1, MAGED4B, TBCB, ADAMTSL3, RTN1, ASXL2, ELOB, NME1, ANKS4B, TOR1AIP2, POLE, GBP1P1, MIA2,
APOL6, ACTG1, PAFAH1B3, FSIP2, B4GALT1, SNRPN, CRYBG1, MACF1, MIPOL1, CAMTA1, URB1, MROH1, PCSK7, H3-3A, EID1, TIGD1, NUP214, GIGYF1, AP2M1, ETS2, MRFAP1, FXYD6, KMT2B, SETD1B, WTIP,
GAPDH, CCDC13, TAGLN3, ALPK1, SYCP3, SIPA1L3, RAB6B, PSMB7, MRPL51, STMN3, KYNU, MLF2, PER1, INTS3, NRROS, MYLK3, ADAMTSL4, RAB3A, USP11, SETSIP, ZNF70, FAM228B, KIF5C, BRK1, PSD4
